Organism: Mus musculus
Source: miEAA, GO Annotations indirect mature

microRNAs (14):
mmu-miR-141-3p, mmu-miR-15a-5p, mmu-miR-181a-5p, mmu-miR-26a-5p, mmu-miR-297a-5p, mmu-miR-324-3p, mmu-miR-340-5p, mmu-miR-344d-3p, mmu-miR-344e-3p, mmu-miR-375-3p, mmu-miR-410-3p, mmu-miR-5101, mmu-miR-703, mmu-miR-9-5p

microRNA set: positive regulation of 3'-UTR-mediated mRNA stabilization (GO:1905870)
